Set: septin ring
Species: Homo sapiens
Database: Harmonizome dataset GO Cellular Component Annotations 2023
Description: A tight ring-shaped structure that forms in the division plane at the site of cytokinesis; composed of members of the conserved family of filament-forming proteins called septins as well as septin-associated proteins. This type of septin structure is observed at the bud neck of budding fungal cells, at the site of cell division in animal cells, at the junction between the mother cell and a pseudohyphal projection, and also within hyphae of filamentous fungi at sites where a septum will form. (Gene Ontology, GO_0005940)
Link: http://amigo.geneontology.org/amigo/term/GO:0005940
Set type: cellular component
Association: gene-cellular component associations from curated gene annotations
Measurement: association by literature curation

Genes (14):
SEPTIN1, SEPTIN10, SEPTIN11, SEPTIN12, SEPTIN14, SEPTIN2, SEPTIN3, SEPTIN4, SEPTIN5, SEPTIN6, SEPTIN7, SEPTIN8, SEPTIN9, TMEM250
